PMC2118536-jexpmed Jem.20062104 3.xls-PC Vs CC Up Symbols txt-Unnamed 1
Homo sapiens, Enrichr library Rummagene signatures

Study: PMC2118536
Set type: gene sets mined from supplementary tables of open-access papers
Resource: https://rummagene.com/

Labelled up (252):
AARS1, ADAM12, AIM2, ALDH1A1, ALG9, ANXA6, APOL1, APOL2, APOL3, APOL4, ATP5PF, ATP6V0B, ATRAID, AUP1, B2M, BAK1, BAZ1B, BIN2, BLK, BMP6, BTG2, C7, CALM1, CALR, CAPN12,
CASP1, CCL18, CCL3, CCL3L1, CCL3L3, CCNC, CCND2, CCPG1, CD180, CD200, CD27, CD38, CD3G, CD55, CD59, CD63, CD9, CD99, CDKN1B, CDKN2C, CDKN3, CHD1, CHID1, CLIP1, CLU,
COX15, CRADD, CRBN, CSTB, CTSA, CTSC, CTSL, CTSV, CYCS, CYRIA, CYTIP, DAD1, DDOST, DIPK1A, DLC1, DNAJA4, DNAJB9, DNAJC3, DUSP5, EBAG9, EDEM2, EIF2B1, EIF2S2, ELF4, ELK3,
ENTPD1, EPDR1, ERGIC3, ERP44, EVI2A, EVI2B, FBXO31, FCGR2A, FCGR2B, FCGR2C, FCGRT, FCRL3, FCRL5, FGFR3, FKBP11, FTL, FTSJ1, FUT8, GLIPR1, GLRX, GLS, GNG10, GNL3, GRK5, GSK3B,
GSPT1, GUK1, H1-2, H1-3, H2AC18, H2AC19, H2BC13, HCST, HEXB, HSH2D, HSPA5, HSPBAP1, ICAM2, IFI30, IFNAR2, IGLL1, IGLL5, IL15RA, IL2, IQGAP2, IRAK1, IRF2, IRF4, IRS1, ISG20,
ITGB2, ITGB7, ITM2B, JCHAIN, KCNN3, KIAA0753, KIAA1549, LAMTOR3, LGALS1, LILRA1, LILRA2, LILRA3, LILRA4, LILRA6, LILRB1, LILRB2, LILRB5, LY6E, LYPD5, MALL, MANF, MAP2K2, MCL1, MGLL, MMP10,
MOGS, MORC3, NARS1, NCF1, NCF1B, NCF1C, NLK, NOMO1, NOMO2, NOMO3, NRAS, NSD2, NUCKS1, OAS1, OS9, P2RX5, PDCD2, PDIA4, PDXK, PGRMC2, PIK3CG, PLOD1, PMS2, PNOC, PPIB,
PPP1R2, PPP1R2B, PPP1R2P1, PRDM1, PRDX4, PRKCB, PTP4A3, PTPN22, RABAC1, RBPMS, RCBTB2, RCSD1, REEP5, REXO2, RGS11, ROR1, RPN1, RUNX1, S100A4, SARAF, SCD, SCYL1, SEC14L1, SELL, SELPLG,
SERPINB1, SH3BP2, SHMT2, SLA, SLC17A9, SLC30A5, SLC31A2, SLC7A5, SLCO3A1, SPCS3, SRP54, SRP72, SRRM2, SSR1, SSR3, SSR4, ST6GAL1, STRN, SUB1, SULT1C2, SYK, SYVN1, TADA2A, TAPBP, TARS1,
TLK1, TMEM41B, TNFRSF17, TP53INP1, TPST2, TRADD, TRAM1, TSHR, TWF1, TXNIP, UAP1, UBA5, UBD, UBE2J1, UMPS, VAMP5, VEGFA, WARS1, XBP1, YIF1B, ZBTB1, ZBTB38, ZNF107, ZNF208, ZNF729,
ZNF91, ZNF99
